Organism: Saccharomyces cerevisiae
Source: YeastEnrichr library GO Biological Process 2018
Set type: genes annotated to a Gene Ontology biological process

Genes (36):
UBC6 MOT2 UBR2 CDC34 UBR1 MET30 HUL5 BUL1 PEX2 SSA1 HEL1 UBC4 MMS2 BRE1 UBC5 RAD5 UFD4 APC1 DOC1 ITT1 GRR1 APC4 RSP5 PEX10 BSC5
UBC11 UBC7 UFD2 YNR068C GPB1 APC5 RAD6 BUL2 UBC1 UBI4 UBC13

Set: protein polyubiquitination (GO:0000209)
